# negative regulation of norepinephrine uptake

Organism: Rattus norvegicus
Source: Gene Ontology annotations
Aspect: biological process
Evidence codes: IEA electronic annotation; ISO sequence orthology

Any process that stops, prevents, or reduces the frequency, rate or extent of the directed movement of norepinephrine into a cell.

Genes annotated directly (1):
- Snca (synuclein alpha): involved in, IEA; ISO

Identifier: GO:0051622
Synonyms: down regulation of norepinephrine uptake; down-regulation of norepinephrine uptake; downregulation of norepinephrine uptake; negative regulation of levarterenol uptake; negative regulation of noradrenaline uptake; negative regulation of norepinephrine import
Parent terms: is a negative regulation of transport; is a regulation of norepinephrine uptake
Regulates: negatively regulates norepinephrine uptake
